Compound: TREMELIMUMAB
Species: Homo sapiens
Database: DGIdb

Targets (8):
- CTLA4 (cytotoxic T-lymphocyte associated protein 4): antibody, immunotherapy, inhibitor; ChEMBL, GuideToPharmacology, MyCancerGenome, TALC, TTD, TdgClinicalTrial
- PMS2 (PMS1 homolog 2, mismatch repair system component): JAX-CKB
- MSH6 (mutS homolog 6): JAX-CKB
- MSH2 (mutS homolog 2): JAX-CKB
- CD274 (CD274 molecule): JAX-CKB, PharmGKB
- ALK (ALK receptor tyrosine kinase): PharmGKB
- EGFR (epidermal growth factor receptor): PharmGKB
- MLH1 (mutL homolog 1): JAX-CKB
